glutathione metabolic process
Saccharomyces cerevisiae S288C, Gene Ontology annotations

The chemical reactions and pathways involving glutathione, the tripeptide glutamylcysteinylglycine, which acts as a coenzyme for some enzymes and as an antioxidant in the protection of sulfhydryl groups in enzymes and other proteins; it has a specific role in the reduction of hydrogen peroxide (H2O2) and oxidized ascorbate, and it participates in the gamma-glutamyl cycle.

Identifier: GO:0006749
Synonyms: glutathione metabolism
Parent terms: is a modified amino acid metabolic process; is a sulfur compound metabolic process
Child terms with annotated genes: glutathione biosynthetic process (3); glutathione catabolic process (6)
Aspect: biological process
Evidence codes: IBA biological aspect of ancestor; IDA direct assay; IEA electronic annotation; IGI genetic interaction; IMP mutant phenotype; ISS sequence or structural similarity; RCA reviewed computational analysis

Genes annotated directly (14):
- ECM38 (gamma-glutamyltransferase): involved in, IEA; RCA
- ECM4 (S-glutathionyl-(chloro)hydroquinone reductase): involved in, IDA PMID:20388120; IDA PMID:22686328; IBA
- GCG1 (gamma-glutamylcyclotransferase): involved in, IEA
- GLO1 (lactoylglutathione lyase GLO1): involved in, IMP PMID:8824231
- GLR1 (glutathione-disulfide reductase GLR1): involved in, IMP PMID:23242256; IEA; IBA; RCA
- GRX2 (dithiol glutaredoxin GRX2): involved in, IGI with GLR1 PMID:23242256
- GTO1 (omega-class glutathione transferase): involved in, IBA; ISS PMID:16709151
- GTO3 (omega-class glutathione transferase): involved in, IBA; ISS PMID:16709151
- GTT1 (bifunctional glutathione transferase/peroxidase): involved in, IDA PMID:9792709; RCA
- GTT2 (glutathione transferase GTT2): involved in, IDA PMID:9792709; IBA; RCA
- OXP1 (5-oxoprolinase): acts upstream of or within, IDA PMID:20349993 | involved in, IMP PMID:20349993
- TRX2 (thioredoxin TRX2): involved in, IGI with GLR1 PMID:23242256
- YCF1 (ATP-binding cassette glutathione S-conjugate transporter YCF1): involved in, IGI with GLR1 PMID:23242256
- YFH1 (ferroxidase): involved in, IMP PMID:18562474

Genes annotated directly: involved in, RCA (6):
- DUG1 (metallodipeptidase)
- GPX1 (glutathione peroxidase GPX1)
- HYR1 (peroxiredoxin HYR1)
- GSH1 (glutamate--cysteine ligase)
- GSH2 (glutathione synthase)
- GPX2 (glutathione peroxidase GPX2)

Further genes annotated to more specific terms (3):
DUG2, DUG3, MET16
